Relations of Homo sapiens DGCR8 in MSigDB transcription factor motif sets, through Pathway Commons

DGCR8 has its expression controlled by AR; E2F1; ESRRA; GFI1; GTF3A.